Organism: Xenopus tropicalis
Source: Gene Ontology annotations
Aspect: biological process
Evidence codes: IBA biological aspect of ancestor

Genes annotated directly (2):
- sh2b3 (SH2B adaptor protein 3): involved in, IBA
- mpl (MPL proto-oncogene, thrombopoietin receptor): involved in, IBA

GO term: thrombopoietin-mediated signaling pathway
The series of molecular signals initiated by thrombopoietin binding to its receptor on the surface of a target cell, and ending with the regulation of a downstream cellular process, e.g. transcription.
Identifier: GO:0038163
Synonyms: THPO signaling pathway; THPO/MPL signaling pathway; thrombopoietin receptor signaling pathway
Parent terms: is a chemokine-mediated signaling pathway
